Transcription factor: SCRT2 (scratch family transcriptional repressor 2)
Species: Homo sapiens
Database: DoRothEA, low-confidence levels D and E
Confidence scale: A (highest, curated) to E (lowest, predicted from motifs or co-expression)

Confidence E, positive mode of regulation (427):
ABCA13, ABHD15, ACKR2, ACSL6, ACSM6, ADGRB3, ADGRV1, ADIRF, AGAP3, AIF1L, ALK, AMBP, AMBRA1, AMPD2, AMY2B, ANKLE2, ARG2, ARHGAP25, ARID1A, ARID4A, ARL4A, ASIC2, ASPRV1, ATF7IP2, ATP6V0E2,
ATP6V1C2, AUP1, AXDND1, BBOX1, BBS4, BBS5, BBX, BCAR1, BCL2L2, BCL2L2-PABPN1, BDNF, BLCAP, BLID, BLMH, BMX, BOLL, BPNT1, BRINP2, BRME1, BROX, BST2, C1GALT1, C1R, CACNA1G, CACNB3,
CADM1, CAPZB, CCBE1, CCDC107, CCDC3, CCDC42, CCDC54, CCDC90B, CCNT2, CCT3, CD5L, CDH4, CDIPT, CDK11A, CDK11B, CDV3, CEBPZOS, CEP162, CERK, CFAP251, CFLAR, CHAT, CHCHD3, CHRNB1, CIMAP2,
CKAP5, CLIC5, CMTM8, CNDP1, CNDP2, CNN3, CNR2, COL18A1, COL25A1, COL28A1, COX6A2, CPEB1, CPLX2, CPNE1, CPZ, CRB2, CREM, CRTC2, CRYBB3, CRYBG2, CST6, CTNNA2, CTSB, CYBC1, CYP11B1,
CYP11B2, DAZAP2, DCAF6, DDIT4L, DDX5, DEFB123, DLL4, DNAAF9, DOCK6, DPY19L2, DR1, DSE, DUS2, EBNA1BP2, EHF, EHMT1, EIF2AK4, EIF4E3, EML4, ENPP7, ENTPD1, EPC2, ESM1, ESR1, EXD2,
EYA2, FADS3, FAM135A, FAM135B, FAM228A, FBLIM1, FBXL12, FBXL22, FBXL7, FBXW8, FGF17, FHL1, FMO1, FOXO4, FREM2, FUT6, FXYD3, FYCO1, GAB3, GABRE, GALR1, GARNL3, GLTP, GMDS, GNAL,
GNG10, GOLGA6L10, GOLGA6L4, GOLGA6L9, GPR78, GPX8, GRAMD2B, GRAMD4, GREB1, GREB1L, GRHL3, GRM7, GZMM, HAVCR1, HDAC9, HDIP1, HEPACAM2, HERC2, HFE, HIGD1A, HK1, HMSD, HNF1B, HP1BP3, HRCT1,
HS6ST3, HSH2D, HYI, IGFBP2, IGSF22, ILK, INSL4, IPO11, IRF2BPL, ITFG1, ITIH3, ITSN2, IZUMO1, JARID2, JPH4, JSRP1, KALRN, KCNA4, KCNN2, KDM2A, KDM4C, KDM5D, KIAA1217, KIF13A, KIF18B,
KLC1, KLHL41, KLHL6, KRT10, KRT18, KRT8, KRT80, KRTAP4-1, KRTAP4-7, KRTAP4-9, L3MBTL1, LAX1, LCK, LCN10, LCN2, LIG1, LIMA1, LIMCH1, LIPG, LMO3, LMX1A, LYPD5, MAGED1, MAGED4, MAGED4B,
MAU2, MB, MCAM, MCCC2, MED23, METAP1, METTL16, MGST1, MIA2, MICAL3, MLIP, MLLT6, MMS19, MPC2, MRC2, MSI2, MTA1, MTA3, MTURN, MTUS1, MUC15, MUC21, MYL4, N4BP2L2, NANS,
NAPB, NBEAL2, NET1, NEURL1, NFATC2, NHS, NISCH, NLRC5, NLRP5, NMNAT3, NOD2, NONO, NPAS3, NPDC1, NPHP1, NR4A2, NUP210L, OGDH, OPALIN, OPRPN, OR1D5, OR1E2, OR4F15, OR5H2, OR9I1,
ORMDL3, OSBPL10, OSER1, OVOL1, PABPC1L, PAGE3, PARP1, PARVG, PCDHB1, PDE11A, PDE4D, PDE4DIP, PELI3, PFKP, PGAP3, PGM3, PHTF2, PIGG, PKHD1L1, PKM, PKNOX1, PLA2G4B, PLEKHA4, PLEKHB1, PLEKHG7,
PLSCR2, PLXND1, PMPCA, PNMA5, PNMA8A, POLR2L, PPFIA1, PPP2R5D, PROP1, PSMB5, PTPN23, PTPRB, PUM2, PYCR1, RAB9A, RABGAP1, RABGAP1L, RABGGTA, RBM47, RDM1, REN, RHBDD2, RPS6KA1, RPS6KC1, RSRP1,
RTN4IP1, RUNX1T1, RXRA, SACS, SCAF11, SCN7A, SEC14L6, SEC24D, SEMA3E, SERPINA12, SF3B5, SGSH, SLC14A1, SLC22A10, SLC27A5, SLC38A8, SLC5A12, SNCA, SNUPN, SNX17, SOX30, SP1, SPAG11A, SPARC, SPDYA,
SPINK1, SPRR1B, SPTLC3, SRP9, ST3GAL4, ST6GALNAC6, STAMBPL1, STK17A, STX11, STX17, STXBP3, SUGP1, SYNE1, SYNGR3, SYT17, SYT9, SYTL4, TAS2R3, TBL1X, TCFL5, TDG, TEX2, TIA1, TINAGL1, TJP1,
TJP2, TLE5, TLK1, TMEM100, TMEM102, TMEM235, TMEM266, TMEM50A, TMEM62, TMSB15A, TNFAIP3, TNN, TPRA1, TRAF1, TRAF3IP3, TRAPPC9, TRERF1, TRIL, TRPV6, TSACC, TSLIG3A, TSNAXIP1, TSPAN4, TYSND1, TZMP1,
UCHL1, UCN3, UCP2, USP19, USP45, USP53, UTRN, VIPR1, WNT5A, WSCD1, YARS1, ZBTB20, ZBTB8A, ZBTB8B, ZFAND6, ZFAT, ZFX, ZIC4, ZNF100, ZNF124, ZNF235, ZNF431, ZNF674, ZNF675, ZNF709,
ZNF721, ZNF85
